Relations of Homo sapiens RBP2 in curated interaction databases, through Pathway Commons

RBP2 interacts with EP300 (BioGRID) [PMID 33742100]; LRAT (HPRD) [PMID 1322170]; MORF4L1 (BioGRID) [PMID 20332121]; MORF4L2 (BioGRID) [PMID 20332121]; UBA1 (IntAct) [PMID 25260751]; UBE2N (IntAct) [PMID 25260751]; UBE2V1 (IntAct) [PMID 25260751].